Relations of Homo sapiens ZER1 in MSigDB transcription factor motif sets, through Pathway Commons

ZER1 has its expression controlled by E4F1; ELK1; GABPA; GABPB2; HNF1A; HSF1; IRF8; MAZ; SP1; STAT1; STAT2; ZEB1; ZIC3.